Phenotype: xerostomia
Species: Mus musculus
Database: Mouse Genome Informatics, Mammalian Phenotype annotations of single-gene genotypes
Description: dryness of the mouth resulting from reduced salivary secretion
Identifier: MP:0000624
Synonyms: dry mouth
Parent terms: is a decreased salivation; is a abnormal oral mucosa morphology

Genes whose perturbation gives this phenotype (2):
- Fgf10 (fibroblast growth factor 10): Fgf10<tm1Wss>/Fgf10<+> PMID:26321752
- Traf3ip2 (TRAF3 interacting protein 2): Traf3ip2<tm1.1Lix>/Traf3ip2<tm1.1Lix> PMID:18624351
